Homez
Mus musculus, miEAA, miRTarBase mature

microRNAs (14):
mmu-miR-741-3p, mmu-miR-761, mmu-miR-301a-3p, mmu-miR-546, mmu-miR-200a-3p, mmu-miR-141-3p, mmu-miR-301b-3p, mmu-miR-130b-3p, mmu-miR-214-3p, mmu-miR-721, mmu-miR-3106-5p, mmu-miR-130a-3p, mmu-miR-24-3p, mmu-miR-142a-3p
